GO term: heterochromatin
Species: Dictyostelium discoideum
Database: Gene Ontology annotations
Description: A compact and highly condensed form of chromatin that is refractory to transcription.
Identifier: GO:0000792
Synonyms: transcriptionally inactive chromatin; transcriptionally silent chromatin
Parent terms: is a chromatin
Child terms with annotated genes: pericentric heterochromatin (3); rDNA heterochromatin (1)
Aspect: cellular component
Evidence codes: IBA biological aspect of ancestor; IEA electronic annotation

Genes annotated directly (5):
- DDB_G0268158 (PHD zinc finger-containing protein): is active in, IBA
- hcpA (HP1-like protein): located in, IEA
- hcpB (HP1-like protein): located in, IEA
- hcpC (HP1-like protein): located in, IEA
- orcB (origin recognition complex subunit 2): is active in, IBA

Further genes annotated to more specific terms (1):
DDB_G0292960
